# Endothelial cell, Subcutaneous adipose tissue

Organism: Homo sapiens
Source: CellMarker 2.0
Tissue: Subcutaneous adipose tissue
Condition: normal

Marker genes (3):
- MMP1 (matrix metallopeptidase 1): experiment (PMID 31130283)
- SERPINE1 (serpin family E member 1): experiment (PMID 31130283)
- VWF (von Willebrand factor): experiment (PMID 31130283)

Cell Ontology: CL:0000115
Papers: Cell-Type Heterogeneity in Adipose Tissue Is Associated with Complex Traits and Reveals Disease-Relevant Cell-Specific eQTLs. American journal of human genetics 2019 (PMID 31130283)
